Organism: Mus musculus
Source: RegNetwork

Targets (330):
Aar2, Abcg4, Abcg5, Abhd14b, Abi1, Acvr2a, Adgrl1, Adgrl2, Agpat1, Aifm2, Ankrd40, Anp32a, Apba1, Apoa4, Apool, Arhgap30, Arhgdib, Arhgef40, Arid2, Ark2n, Arl8b, Arpp21, Arrdc3, Atf3, Atp1a1,
Atp1b4, Atp2b1, Atxn1, Atxn7l3, B3gat3, B4galt5, BC049762, BC051019, BC055324, Bcl3, Bcl6, Bnip3l, Brk1, Bsph1, Caap1, Cachd1, Cacna2d1, Camkv, Capzb, Carmil1, Casc3, Ccdc181, Ccdc97, Cd164, Cd19,
Cd79b, Cdc6, Cdh8, Celf4, Cenpb, Chd8, Chrd, Chrdl1, Chrm1, Chst2, Clcn4, Clint1, Clptm1, Cltc, Cmas, Cmtm5, Cnksr2, Cog3, Col26a1, Coq5, Cpap, Csnk2a1, Csrnp1, Cul2, Cxcl12,
Cyb561d1, Cyc1, Cyp4b1, Cytip, D630008O14Rik, D7Ertd443e, Dcaf11, Dcaf12, Dctn2, Ddx27, Des, Desi1, Det1, Dnajc14, Dnal4, Dnmt3a, Dock9, Dok4, Dsn1, Eef2, Efnb1, Ei24, Eif3j1, Ell2, Elovl4,
Entrep3, Erg, Erlin1, Etv3, Fem1b, Foxg1, Fuca1, Fzd5, Galnt16, Gap43, Garre1, Gcc1, Gldc, Gnas, Gnl1, Gpbp1, Gpx8, Gria2, Grpr, Gspt1, Gss, Gtf2a1l, Gusb, Hes5, Hif3a,
Hira, Hmga2, Hnrnpab, Hnrnpul2, Hpca, Hspa4, Idh1, Ifrd2, Igdcc3, Igf2, Inpp5a, Itgb3, Ivns1abp, Kcnc3, Kcnma1, Kcnmb4, Kctd11, Kctd8, Kdr, Kif26a, Kif26b, Klc2, Klhl12, Klra14-ps, Larp1b,
Leprotl1, Letmd1, Lgi1, Lhx6, M6pr, Map2, Map2k1, Map3k10, Map3k5, Mapk10, Mark3, Mbtps1, Med1, Med13l, Mex3a, Mfng, Mnt, Msl1, Msmo1, Msrb3, Mtch2, Muc4, Mug7-ps, Mxd3, Myo18a,
Myo9a, Nab2, Nalf1, Ndst2, Neo1, Neurog2, Nfatc3, Nhp2, Nlk, Nlrp1c-ps, Notch2, Nr2c2ap, Nr6a1, Nrn1, Nrxn2, Nrxn3, Nsf, Nup35, Oca2, Opn3, Oprm1, Pacrgl, Pcdh10, Pdap1, Pde7a,
Pdxdc1, Pdzd11, Pecr, Peli3, Phf19, Phf20, Pianp, Piga, Pitpnc1, Plet1, Plppr4, Plxnc1, Pmepa1, Pnpla8, Polr2h, Polr3k, Praf2, Prmt2, Procr, Prpf4b, Prtg, Prx, Ptbp2, Ptger2, Ptp4a1,
Ptpn12, Ptprf, Ptprt, Rab9b, Rbfox1, Rcan1, Relt, Rgs9, Rmp24, Rnf44, Rpgrip1l, Rpusd4, Rtcb, Rtkn, Rtp1, Samtor, Sbno1, Scp2d1, Scyl2, Sec24d, Secisbp2l, Sema4c, Senp1, Senp2, Senp7,
Serpina3n, Serpinf2, Sertad1, Set, Sgk1, Slc14a2, Slc17a3, Slc20a1, Slc22a14, Slc33a2, Slc38a12, Slc38a5, Slc50a1, Slco3a1, Smap2, Smarcd1, Smarcd2, Snx11, Snx13, Snx31, Sox13, Spag11a, Spin2c, Sptbn2, Srgap3,
Srsf1, Stag2, Stoml1, Strn3, Suclg1, Syn2, Syncrip, Syt11, Taf11, Tardbp, Tent4b, Tet3, Tfap2b, Tfcp2l1, Tjp2, Tle1, Tmem109, Tmem178b, Tmem64, Tnfsf8, Tnrc6a, Tnrc6b, Tomm34, Tpm3, Traf3,
Trim3, Trim32, Ttll6, Tusc2, Ubap2l, Ube2d3, Ube2z, Uqcr10, Usp5, Vasp, Vat1, Vps41, Wac, Washc5, Wbp1, Wbp11, Wnt11, Wnt2b, Xpot, Yars1, Zbtb2, Zbtb7c, Zc3h10, Zfp219, Zfp367,
Zfp652, Zfp768, Zfp821, Znrf3, Zswim4

Regulator: mmu-miR-188-3p
